Organism: Homo sapiens
Source: miEAA, GO Annotations indirect mature

microRNAs (60):
hsa-miR-103a-3p, hsa-miR-106b-5p, hsa-miR-10a-5p, hsa-miR-122-5p, hsa-miR-1275, hsa-miR-128-3p, hsa-miR-142-3p, hsa-miR-16-2-3p, hsa-miR-181a-2-3p, hsa-miR-181a-5p, hsa-miR-192-5p, hsa-miR-195-3p, hsa-miR-212-3p, hsa-miR-222-3p, hsa-miR-24-3p, hsa-miR-26b-5p, hsa-miR-3167, hsa-miR-320a-3p, hsa-miR-328-3p, hsa-miR-335-5p, hsa-miR-340-5p, hsa-miR-361-3p, hsa-miR-369-3p, hsa-miR-374a-5p, hsa-miR-374b-5p,
hsa-miR-4271, hsa-miR-4492, hsa-miR-4496, hsa-miR-4498, hsa-miR-4505, hsa-miR-4525, hsa-miR-4539, hsa-miR-4635, hsa-miR-4665-5p, hsa-miR-4723-5p, hsa-miR-4724-5p, hsa-miR-4725-3p, hsa-miR-4731-5p, hsa-miR-487a-3p, hsa-miR-497-3p, hsa-miR-5001-5p, hsa-miR-5010-5p, hsa-miR-519c-3p, hsa-miR-520h, hsa-miR-5692b, hsa-miR-5692c, hsa-miR-5698, hsa-miR-5787, hsa-miR-6085, hsa-miR-625-5p,
hsa-miR-637, hsa-miR-6780b-5p, hsa-miR-6793-3p, hsa-miR-6870-5p, hsa-miR-7-5p, hsa-miR-7111-5p, hsa-miR-7158-3p, hsa-miR-762, hsa-miR-876-5p, hsa-miR-889-3p

microRNA set: riboflavin transmembrane transporter activity (GO:0032217)
